microRNA set: GO0022407 regulation of cell cell adhesion
Species: Homo sapiens
Database: miEAA, miRWalk GO mature

microRNAs (21):
- hsa-miR-125b-5p
- hsa-miR-1301-3p
- hsa-miR-186-5p
- hsa-miR-18a-3p
- hsa-miR-193b-3p
- hsa-miR-196a-5p
- hsa-miR-222-3p
- hsa-miR-29c-3p
- hsa-miR-331-3p
- hsa-miR-335-5p
- hsa-miR-34a-5p
- hsa-miR-455-3p
- hsa-miR-615-3p
- hsa-miR-744-3p
- hsa-miR-744-5p
- hsa-miR-758-3p
- hsa-miR-760
- hsa-mir-877
- hsa-miR-92a-3p
- hsa-miR-93-5p
- hsa-miR-96-5p
